Galactosamine
Homo sapiens, Harmonizome dataset CTD Gene-Chemical Interactions

Link: http://ctdbase.org/detail.go?type=chem&acc=D005688
Set type: chemical
Association: gene-chemical associations by manual literature curation
Measurement: association by literature curation

Genes (44):
ALB CCL5 TNF CYCS AFP HABP2 NOS2 PARP1 SESN2 BCL2 CASP8 HMOX1 CAT PTN CASP3 XIAP CASP9 GPT SPP1 CXCL2 NQO1 CASP7 IL10 CFLAR IL6
PTGS2 IKBKB LEPR IFNG RELA MAPK1 NFE2L2 NFKBIA CHUK LEP CCL2 MAPK3 CEBPA CXCL1 IL18 BID ICAM1 ATM BAX
